sperm DNA condensation
Rattus norvegicus, Gene Ontology annotations

The progressive compaction of the spermatid chromatin so that it reaches a level of condensation that is not compatible with nuclear activities such as transcription or DNA replication.

Identifier: GO:0035092
Synonyms: sperm chromatin condensation
Parent terms: is a chromatin organization; part of spermatid nucleus differentiation
Aspect: biological process
Evidence codes: IEA electronic annotation; IMP mutant phenotype; ISO sequence orthology; ISS sequence or structural similarity

Genes annotated directly (7):
- Selenof (selenoprotein F): involved in, IMP PMID:11344099
- Piwil1 (piwi-like RNA-mediated gene silencing 1): involved in, IEA; ISO
- H2bc1 (H2B clustered histone 1): involved in, ISS; IEA; ISO
- Fshr (follicle stimulating hormone receptor): acts upstream of or within, ISO
- Prm1 (protamine 1): involved in, IEA
- Sycp1 (synaptonemal complex protein 1): acts upstream of or within, ISO
- Sycp3 (synaptonemal complex protein 3): acts upstream of or within, ISO | involved in, ISO

Genes annotated directly: involved in, ISS; ISO (7):
- Brdt (bromodomain testis associated)
- Ccer1 (coiled-coil glutamate-rich protein 1)
- Chd5 (chromodomain helicase DNA binding protein 5)
- H1f7 (H1.7 linker histone)
- Rnf8 (ring finger protein 8)
- Tnp1 (transition protein 1)
- Tnp2 (transition protein 2)

Genes annotated directly: involved in, ISO (4):
- Epc1 (enhancer of polycomb 1)
- Kat5 (lysine acetyltransferase 5)
- Psme4 (proteasome activator subunit 4)
- Tssk6 (testis-specific serine kinase 6)
